microRNA set: Suclg2
Species: Mus musculus
Database: miEAA, miRTarBase mature

microRNAs (1):
mmu-miR-124-3p
